regulation of diacylglycerol biosynthetic process
Macaca mulatta, Gene Ontology annotations

Any process that modulates the frequency, rate or extent of diacylglycerol biosynthetic process.

Identifier: GO:1900480
Synonyms: regulation of diacylglycerol anabolism; regulation of diacylglycerol biosynthesis; regulation of diacylglycerol formation; regulation of diacylglycerol synthesis
Parent terms: is a regulation of lipid biosynthetic process
Regulates: regulates diacylglycerol biosynthetic process
Aspect: biological process
Evidence codes: IEA electronic annotation

Genes annotated directly (1):
- AVIL (advillin): involved in, IEA
